Organism: Rattus norvegicus
Source: Gene Ontology annotations
Aspect: biological process
Evidence codes: IEA electronic annotation; ISO sequence orthology

Genes annotated directly (1):
- Mesp1 (mesoderm posterior bHLH transcription factor 1): involved in, IEA; ISO

Further genes annotated to more specific terms (6):
Isl1, Popdc1, Popdc2, Shox2, Tbx18, Tbx3

GO term: sinoatrial node cell differentiation
The process in which a relatively unspecialized cell acquires specialized features of a sinoatrial (SA) node cell. SA node cells are pacemaker cells that are found in the sinoatrial node.
Identifier: GO:0060921
Synonyms: SA node cell differentiation; SAN cell differentiation
Parent terms: is a cardiac pacemaker cell differentiation; part of sinoatrial node development
Child terms with annotated genes: sinoatrial node cell fate commitment (1); sinoatrial node cell development (6)
